# scolopidial ligament cell

Organism: Drosophila melanogaster
Source: FlyBase phenotype annotations (phenotypic class, or the anatomical structure affected)

Cell that is part of a scolopidium, anchoring the cell body of the scolopidial neuron, usually, but not always, directly to the integument.

Genes whose perturbation gives this phenotype (2):
- N (Notch): N<55e11> (increased number) PMID:11973271
- gcm (glial cells missing): gcm<N7-4> (embryonic stage 16) PMID:15296720

Identifier: FBbt:00005221
Synonyms: scolopidial accessory cell
Parent terms: is a sensory organ cell; part of scolopidium
